GO term: small-subunit processome assembly
Species: Rattus norvegicus
Database: Gene Ontology annotations
Description: The aggregation, arrangement and bonding together of proteins and RNA molecules to form a small-subunit processome.
Identifier: GO:0034462
Synonyms: small subunit processome assembly; SSU processome assembly
Parent terms: is a protein-RNA complex assembly; part of cytosolic small ribosomal subunit assembly
Aspect: biological process
Evidence codes: IBA biological aspect of ancestor; ISO sequence orthology

Genes annotated directly (3):
- Prkdc (protein kinase, DNA-activated, catalytic subunit): involved in, ISO
- Abt1 (activator of basal transcription 1): involved in, IBA
- Xrcc5 (X-ray repair cross complementing 5): involved in, ISO
